C7orf57 (Homo sapiens): relations recorded in curated interaction databases

C7orf57 interacts with AP1M1 (BioGRID) [PMID 32296183]; ATOSB (BioGRID) [PMID 32296183]; GAS2L2 (BioGRID) [PMID 32296183]; MCRS1 (BioGRID) [PMID 32296183]; MYO15B (BioGRID) [PMID 32296183]; NDOR1 (BioGRID) [PMID 32296183]; OIP5 (BioGRID) [PMID 32296183]; PIBF1 (BioGRID) [PMID 32296183]; TLE5 (BioGRID) [PMID 32296183].